Galanin receptor (GAL-R)
Therapeutic Target Database, clinical trial target

Gene: GALR1; GALR2; GALR3
Synonyms: GALR; GALNR; GAL-R
Class: GPCR rhodopsin
Function: Receptor for the hormone galanin. Receptor for the hormone spexin-1.

Drugs by highest clinical status
Phase 1/2: HT-2157 (antagonist)
Investigative: galmic (agonist); Sch 202596 (antagonist); GalR3ant (antagonist); CYM2503 (modulator (allosteric modulator)); (E)-3-(4-chlorophenylimino)indolin-2-one (inhibitor); SNAP 398299 (antagonist); (E)-3-(2,3-dichlorophenylimino)indolin-2-one (inhibitor); 2,3-dihydro-1,4-dithiin-1,1,4,4-tetroxide (antagonist); dithiipin-1,1,4,4-tetroxide analogue 7 (antagonist)
